Organism: Homo sapiens
Source: Enrichr library Cancer Cell Line Encyclopedia
Set type: genes highly expressed in a cancer cell line relative to other lines
Resource: https://portals.broadinstitute.org/ccle/home

Genes (248):
GNG7, TASL, LOC100507043, EBF1, BACH2, DNTT, SH2D4B, LOC286367, HAR1A, OPALIN, TAPT1, CRAMP1, AK7, LEMD3, AFF3, PGBDF, RAG2, GBP4, LOC100506983, NCF4, PLEKHG4B, EFCAB13, LAIR1, SLC35E2A, LOC728175,
CELF6, TRAV10, GIMAP4, TBC1D10C, SPPL2B, CMTM2, ARID5A, SETX, CCDC81, LY86, LAT2, TCL1A, CARINH, STARD9, DAGLB, CD72, LOC285972, CALHM6, CD22, CEP68, PAN3, QRSL1, CACNB2, LINC00324, PIKFYVE,
UBA7, PIK3CG, APOL4, OR8B2, ELFN1, CD79B, PARP15, OR2B6, LEF1, TBX21, LCN10, CISH, SLC35E3, VPREB1, MS4A1, CLEC14A, SCARF1, TTF1, TRAV12-1, KIF16B, CIAO3, NT5C1B, TEC, IL18BP, TIAM2,
HLA-DPB1, H1-5, F13A1, SLC22A16, IRAG1, P2RX1, ZNF626, LOC641518, FLJ38379, MEGF11, SLC43A2, ADARB2-AS1, HMHB1, SUSD3, LDB3, DIPK1C, NLRP12, S1PR4, DCANP1, SCN4A, PPP2R3B, HSH2D, ZCCHC7, LRRC70, ERG,
LILRA2, MTUS2, ARL11, ARRDC2, PTH2, CAPSL, TTC7A, CIITA, TRAV8-1, IRGM, KANK3, GAB3, GRAP, TRAV5, GPR146, TNK2, CNOT8, KCNA5, CCDC7, MEF2C, LDLRAD4, LOC284551, TLR7, CD19, NIBAN3,
LCN8, LOC100505976, ZNF107, CLIC5, LOC149086, PAN3-AS1, TCL6, GCSAM, NPY, LST1, ZNF423, PTK2B, TMEM217, CD79A, CD300LF, GPR18, SOCS2, NKAIN4, RCBTB1, TP53INP1, MIR600HG, LOC440993, PABIR3, SPNS3, APBB1IP,
TLR1, ZC3H12D, RCSD1, H4C6, KCNN1, IGLL1, CA6, INSR, C3orf62, KCNK3, MILR1, BLNK, VPREB3, TNFRSF1B, IGHM, TLE4, CD52, TERT, HLA-DQA1, TBC1D14, CNR2, APAF1, HPS4, AGPAT4-IT1, LOC100130458,
BRF1, ARMH1, STAP1, DPEP1, LPAR6, ADGRF3, JCHAIN, ANKMY1, TIFAB, TMEM106A, RGMA, YPEL1, XPNPEP2, LOC284749, GAB1, DRICH1, ZNF117, CDK9, LOC100130100, GIMAP7, TSPOAP1, TRAV6, DOK3, DENND3, TEX12,
FCHSD2, LOC100128751, CECR2, RAG1, TNF, LOC100128590, RUBCNL, FBXW4P1, TCL1B, NME8, PVRIG, GUCY1A1, FOLR2, B3GNT2, PIK3R6, CYTL1, LOC100506374, TRANK1, ZAP70, KCNK12, MS4A4A, COLQ, BANK1, INO80, LOC100506459,
LOC154822, C1QTNF4, SH2D3C, FLT3, CEACAM21, TOP2B, LOC100507322, GIMAP6, TRAC, KASH5, HECW1, LINC00528, ABCA9, CPXM1, CCL17, FPGS, LTB, SLC7A13, GVINP1, RASD1, SETDB2, LOC100507254, AEBP1

Set: MHHCALL4 HAEMATOPOIETIC AND LYMPHOID TISSUE
